Organism: Homo sapiens
Source: Gene Ontology annotations
Aspect: molecular function
Evidence codes: IDA direct assay

Genes annotated directly (2):
- ATF2 (activating transcription factor 2): enables, IDA PMID:10821277
- EP300: enables, IDA PMID:10821277

GO term: histone H2B acetyltransferase activity
Catalysis of the reaction: acetyl-CoA + histone H2B L-lysine = CoA + histone H2B N6-acetyl-L-lysine.
Identifier: GO:0044013
Synonyms: H2B histone acetylase activity; H2B histone acetyltransferase activity; H2B histone lysine N-acetyltransferase activity
Parent terms: is a histone acetyltransferase activity
